mRNA splicing, via spliceosome (GO:0000398)
Mus musculus, miEAA, GO Annotations indirect mature

microRNAs (129):
mmu-miR-425-5p, mmu-miR-10a-5p, mmu-miR-511-5p, mmu-miR-129-1-3p, mmu-miR-706, mmu-miR-125b-1-3p, mmu-miR-5119, mmu-miR-3058-5p, mmu-miR-466m-3p, mmu-miR-139-5p, mmu-let-7b-5p, mmu-miR-362-5p, mmu-miR-1192, mmu-miR-3085-5p, mmu-miR-532-5p, mmu-miR-3104-3p, mmu-miR-1195, mmu-miR-320-3p, mmu-miR-292a-5p, mmu-miR-3470a, mmu-miR-27a-3p, mmu-miR-3064-5p, mmu-miR-335-5p, mmu-miR-466l-3p, mmu-miR-15a-5p,
mmu-miR-665-3p, mmu-miR-466f-3p, mmu-miR-124-3p, mmu-miR-1298-5p, mmu-miR-495-3p, mmu-miR-301b-3p, mmu-miR-466i-3p, mmu-miR-713, mmu-miR-335-3p, mmu-miR-541-5p, mmu-miR-759, mmu-miR-1198-5p, mmu-miR-1927, mmu-miR-767, mmu-miR-669m-3p, mmu-miR-466d-3p, mmu-miR-5120, mmu-miR-1896, mmu-miR-350-3p, mmu-miR-24-3p, mmu-miR-466n-3p, mmu-miR-298-5p, mmu-miR-509-5p, mmu-miR-3097-3p, mmu-miR-5128,
mmu-miR-340-5p, mmu-miR-343, mmu-miR-1199-5p, mmu-miR-590-3p, mmu-miR-3473c, mmu-miR-7b-5p, mmu-miR-96-5p, mmu-miR-28a-5p, mmu-miR-466b-3p, mmu-miR-5135, mmu-miR-9-5p, mmu-miR-142a-5p, mmu-miR-1904, mmu-miR-505-3p, mmu-miR-1892, mmu-miR-3065-5p, mmu-miR-344c-3p, mmu-miR-709, mmu-miR-3966, mmu-miR-19b-3p, mmu-miR-323-5p, mmu-miR-10b-5p, mmu-miR-181a-5p, mmu-miR-297b-3p, mmu-miR-338-5p,
mmu-miR-30e-5p, mmu-miR-466p-3p, mmu-miR-149-5p, mmu-miR-758-3p, mmu-miR-3085-3p, mmu-miR-3961, mmu-miR-328-3p, mmu-miR-1950, mmu-miR-329-3p, mmu-miR-1264-3p, mmu-miR-669b-5p, mmu-miR-466c-3p, mmu-miR-466o-3p, mmu-miR-129-5p, mmu-miR-339-5p, mmu-miR-136-5p, mmu-miR-290a-5p, mmu-miR-3082-5p, mmu-miR-802-5p, mmu-miR-467g, mmu-miR-673-5p, mmu-miR-804, mmu-miR-5113, mmu-miR-466a-3p, mmu-miR-883b-5p,
mmu-miR-3059-5p, mmu-miR-5125, mmu-miR-770-5p, mmu-miR-337-3p, mmu-miR-451a, mmu-miR-5123, mmu-miR-3572-3p, mmu-miR-717, mmu-miR-223-3p, mmu-miR-345-3p, mmu-miR-3071-5p, mmu-miR-190a-5p, mmu-miR-27b-3p, mmu-miR-876-5p, mmu-miR-1b-5p, mmu-miR-3089-5p, mmu-miR-3102-5p, mmu-miR-344-3p, mmu-miR-338-3p, mmu-miR-207, mmu-miR-467f, mmu-miR-126a-5p, mmu-miR-362-3p, mmu-miR-129-2-3p, mmu-miR-544-3p,
mmu-miR-466e-3p, mmu-miR-182-5p, mmu-miR-686, mmu-miR-34b-5p
